Organism: Homo sapiens
Source: DisGeNET, curated associations
Class: Pathologic Function

Associated genes (29):
- GATA1 (GATA binding protein 1): score 0.50; CTD; 1 papers
- ASXL1 (ASXL transcriptional regulator 1): score 0.50; CTD; 1 papers
- ATRX (ATRX chromatin remodeler): score 0.30; CTD; 1 papers
- BMI1 (BMI1 proto-oncogene, polycomb ring finger): score 0.30; CTD; 1 papers
- RUNX1 (RUNX family transcription factor 1): score 0.30; CTD; 1 papers
- CDKN2B (cyclin dependent kinase inhibitor 2B): score 0.30; CTD; 1 papers
- CTNNA1 (catenin alpha 1): score 0.30; CTD; 1 papers
- DAPK1 (death associated protein kinase 1): score 0.30; CTD; 1 papers
- EPO (erythropoietin): score 0.30; CTD; 2 papers
- EZH2 (enhancer of zeste 2 polycomb repressive complex 2 subunit): score 0.30; CTD; 1 papers
- GATA2 (GATA binding protein 2): score 0.30; CTD; 3 papers
- HDAC1 (histone deacetylase 1): score 0.30; CTD; 1 papers
- HFE (homeostatic iron regulator): score 0.30; CTD; 1 papers
- KRAS (KRas proto-oncogene, GTPase): score 0.30; CTD; 1 papers
- LYL1 (LYL1 basic helix-loop-helix family member): score 0.30; CTD; 1 papers
- MYC (MYC proto-oncogene, bHLH transcription factor): score 0.30; CTD; 1 papers
- TLR2 (toll like receptor 2): score 0.30; CTD; 1 papers
- TP53 (tumor protein p53): score 0.30; CTD; 1 papers
- U2AF1 (U2 small nuclear RNA auxiliary factor 1): score 0.30; CTD; 1 papers
- ZRSR2 (zinc finger CCCH-type, RNA binding motif and serine/arginine rich 2): score 0.30; CTD; 1 papers
- DLK1 (delta like non-canonical Notch ligand 1): score 0.30; CTD; 1 papers
- CFLAR (CASP8 and FADD like apoptosis regulator): score 0.30; CTD; 1 papers
- SPHK1 (sphingosine kinase 1): score 0.30; CTD; 1 papers
- STAG2 (STAG2 cohesin complex component): score 0.30; CTD; 1 papers
- PLCB1 (phospholipase C beta 1): score 0.30; CTD; 1 papers
- SF3B1 (splicing factor 3b subunit 1): score 0.30; CTD; 0 papers
- TET2 (tet methylcytosine dioxygenase 2): score 0.30; CTD; 2 papers
- SAMD9 (sterile alpha motif domain containing 9): score 0.30; CTD; 1 papers
- SMPD3 (sphingomyelin phosphodiesterase 3): score 0.30; CTD; 1 papers

Disease: Hematopoetic Myelodysplasia
UMLS: C2713368
